coronary restenosis
Saccharomyces cerevisiae S288C, Alliance of Genome Resources disease annotations

Recurrent narrowing or constriction of a coronary artery following surgical procedures performed to alleviate a prior obstruction.

Identifier: DOID:4247
Synonyms: coronary restenoses
Parent terms: is a coronary stenosis
Evidence codes: IEA electronic annotation

Associated genes (3):
- KSS1 (mitogen-activated serine/threonine-protein kinase KSS1): implicated via orthology, IEA based on Mapk1 (Rno)
- HMX1 (Hmx1p): implicated via orthology, IEA based on HMOX1 (Hsa)
- FUS3 (mitogen-activated serine/threonine-protein kinase FUS3): implicated via orthology, IEA based on Mapk1 (Rno)
